Organism: Homo sapiens
Source: Biocyc, Enrichment Map gene sets

Genes (3):
ALDH3A2, FA2H, HACL1

Pathway: fatty acid α-oxidation III
Identifier: PWY66-388
